# protein glycosylation (GO:0006486)

Organism: Caenorhabditis elegans
Source: WormEnrichr library GO Biological Process 2018
Set type: genes annotated to a Gene Ontology biological process

Genes (49):
algn-1, algn-11, algn-12, algn-2, algn-5, algn-6, algn-7, algn-8, B0024.15, B0024.3, B0205.4, bre-2, bre-4, bre-5, bus-17, bus-2, bus-8, C05C8.7, C47F8.3, C47F8.5, C47F8.6, C54C8.3, dad-1, E03H4.11, F14B6.4,
F14B6.6, F48F7.3, F52B11.2, fut-8, galt-1, gly-12, gly-13, gly-14, gly-2, gly-20, let-268, mogs-1, ogt-1, ostd-1, pfut-1, R03E9.2, R12E2.13, serp-1.1, serp-1.2, sqv-2, T09E11.10, T09F5.1, T15D6.5, ZK632.4
